# C9orf72

Organism: Homo sapiens
Source: Harmonizome dataset Pathway Commons Protein-Protein Interactions
Set type: interacting protein
Association: protein-protein associations from low-throughput or high-throughput protein-protein interaction data
Measurement: association by data aggregation

chromosome 9 open reading frame 72. The protein encoded by this gene plays an important role in the regulation of endosomal trafficking, and has been shown to interact with Rab proteins that are involved in autophagy and endocytic transport. Expansion of a hexanucleotide repeat in non-coding sequence between alternate 5' exons in transcripts from this gene is associated with 9p-linked ALS (amyotrophic lateral sclerosis) and FTD (frontotemporal dementia) (PMID: 21944778, 21944779). Studies suggest that hexanucleotide expansions could result in the selective stabilization of repeat-containing pre-mRNA, and the accumulation of insoluble dipeptide repeat protein aggregates that could be pathogenic in FTD-ALS patients (PMID: 23393093). Alternative splicing results in multiple transcript variants encoding different isoforms. [provided by RefSeq, Feb 2015] (NCBI Entrez Gene Database, 203228)

Genes (16):
APP, ATG13, EIF2B2, ELAVL1, HNRNPA2B1, HSBP1, MMS19, NFS1, PLK1, RB1CC1, SMCR8, SRPK1, UBC, ULK1, WASHC3, WDR41

Link: http://www.ncbi.nlm.nih.gov/gene/203228
